GO term: male meiosis chromosome segregation
Species: Drosophila melanogaster
Database: Gene Ontology annotations
Description: The cell cycle process in which genetic material, in the form of chromosomes, is organized and then physically separated and apportioned to two or more sets during the meiotic cell cycle in a male.
Identifier: GO:0007060
Parent terms: is a meiotic chromosome segregation; part of male meiotic nuclear division
Child terms with annotated genes: male meiotic chromosome movement towards spindle pole (1); male meiosis chromosome separation (1)
Aspect: biological process
Evidence codes: IEA electronic annotation; IMP mutant phenotype

Genes annotated directly (11):
- aust (australin): involved in, IMP PMID:18268101
- Cap-D3 (Chromosome associated protein D3): involved in, IMP PMID:18927632
- Cap-H2 (Chromosome associated protein H2): involved in, IMP PMID:18927632
- Klp67A (Kinesin-like protein at 67A): involved in, IMP PMID:15252134
- mod(mdg4) (modifier of mdg4): involved in, IMP PMID:17277376
- nudE (nudE): involved in, IMP PMID:19417004
- ord (orientation disruptor): involved in, IMP PMID:15126399
- tef (teflon): involved in, IMP PMID:15126399; IMP PMID:16816414
- Top2 (Topoisomerase 2): involved in, IMP PMID:12654903
- Topors (Topoisomerase I-interacting protein): involved in, IMP PMID:21900273
- Zw10 (Zeste-white 10): involved in, IMP PMID:22685323

Genes annotated directly: involved in, IEA (5):
- Pp1-Y1 (Protein phosphatase 1, Y-linked 1)
- Pp1-Y2 (Protein phosphatase 1, Y-linked 2)
- PpD5 (Protein phosphatase D5)
- PpD6 (Protein phosphatase D6)
- PpN58A (Protein phosphatase N at 58A)
